Organism: Homo sapiens
Source: ChEA3 tissue library, muscle
Content: genes co-expressed with the factor in samples of this tissue

Co-expressed genes (300):
MAF1, CYC1, UBL4A, C3orf18, RPP25L, FITM1, ZNF511, ATG4D, ST3GAL3, DEXI, RILP, ESRRA, NDUFS3, PLAAT1, KEAP1, DUSP13B, NDUFB10, MRPS18B, COQ9, ENDOG, BTBD6, SLC25A11, MRPL38, XTBD1, PRADC1,
UQCRFS1, MRPS24, ACADS, ALKBH7, ASB13, PLPP7, MACROD1, FASTK, MCRIP2, FBXO6, NDUFB11, NUDT8, DUSP26, TMEM11, MRPL34, PHYH, FAM220A, ECSIT, PGAM2, DVL1, LRRC20, ASB12, UBAC1, DHRS7C, IMPA2,
ZNF524, ZNF672, NT5M, DBNDD2, STARD10, SDHB, SCN1B, KLHDC3, PWWP2B, IDH2, KCTD2, LMO1, TMEM143, NLRX1, HSD17B8, CHCHD4, NDUFS8, DUSP28, PTGES2, GOT2, LIN7B, SLC25A4, PEBP4, PGP, SAMM50,
PPP1R3F, ALKBH5, PGM1, SHISA4, ENO3, ORAI1, MB, TMEM38A, HADH, GAMT, AIMP2, IPO13, SNRNP25, PEX5, UCK1, SIRT4, UQCRC1, DCAF11, C11orf71, MDH2, NMNAT3, AMIGO1, LTAP1, DUSP29, CLYBL,
MESP1, FXYD1, NDUFV1, FOXO4, DHPS, C19orf47, TUBA8, ILRUN, FBXW5, NDUFB7, LIPT2, CKM, COX10, SPSB3, BAG1, SNAPIN, IDH3B, ECI1, KCNS3, MAPK12, TMEM203, ALDOA, SRRD, LSM10, CACNG6,
MIEF2, PRSS56, COA8, FUNDC2, PDCD2L, PDK2, MTFR1L, C22orf39, LSMEM1, ATPAF1, PMF1, TMEM52, POPDC3, RPL3L, CHCHD3, UBE2D4, MRPL16, EEF1A2, COX5B, C15orf61, FAM50B, NGRN, FBP2, CRAT, KBTBD4,
TMOD4, NKAIN1, KCNJ12, YIPF7, SLC25A12, NIPSNAP2, DNASE1L1, LDHD, CPTP, TOMM40L, SIRT3, CCDC28B, HDAC11, SMCO1, STK25, UBE2QL1, GID4, NDUFS2, TCAP, PPM1J, GUCD1, ADSS1, MYOZ1, SUCLG1, SETD3,
SDHA, MARCHF2, STK11, SMIM19, LRRC14B, ANKRD23, MYADML2, SDHD, BORCS6, PDHX, TADA2B, CCDC69, HJV, FAM89B, ZNF76, FBXW4, KCNJ11, ABHD14A, COX6A2, PANK4, EIF3K, PYGM, HIBADH, MIF4GD, ZNF784,
STBD1, GYG1, MYOZ3, ARAF, CKMT2, RSAD1, RTN4IP1, THRA, RPUSD4, DUSP3, SUCLA2, CUTC, TACO1, FUZ, DNAJA3, SFXN4, ZC3HC1, TLE5, COQ10A, DYRK1B, MRPS7, NEURL1, ST6GALNAC2, VDAC3, COQ6,
SLC37A4, USP19, ZNF853, DECR2, THEM6, PIP4K2B, RNF157, KCNA7, AGMAT, NRL, ACO2, COG4, SH2B2, COQ3, MOB2, PPP1R1A, UBL7, MTLN, ATP5F1D, ENSA, NUDCD3, GPT, COX5A, KRT8P12, USF2,
CPT1B, MAP3K10, TECR, AKAP1, KBTBD13, LRRC47, ASB10, GTPBP6, VPS4A, SMTNL2, MRPL41, TNNC2, DCUN1D2, ECHS1, CFAP46, TNNI2, PERM1, POU6F1, KCMF1, PREB, ACHE, RP11-178C3.1, RXRA, GRSF1, CHRNA10,
GOT1, ANK1, OSBPL1A, SMDT1, ZNF358, EPM2A, C19orf12, APOBEC2, THAP7, HAGH, ADSL, PHKG1, KLHL38, PTP4A3, NDUFB9, SYNPO, FAM78B, MAP6D1, COQ8A, ASB2, DMTN, CASQ1, NOL3, MRPL15, ANKRD9

Transcription factor: THAP11 (THAP domain containing 11)
